Organism: Homo sapiens
Source: TFLink, small-scale evidence

Targets (2):
- SIN3A (SIN3 transcription regulator family member A): chromatin immunoprecipitation assay, inferred by curator [GTRD, TRRUST]; PMID 29087512, 27924024, 24748658
- IL2 (interleukin 2): inferred by curator [TRRUST]; PMID 16624804, 29087512

Transcription factor: FOXK2 (forkhead box K2)
